Organism: Homo sapiens
Source: Alliance of Genome Resources disease annotations
Evidence codes: IAGP association of genotype and phenotype

Associated genes (1):
- FLNA (filamin A): implicated, IAGP

Disease: Melnick-Needles syndrome
An otopalatodigital syndrome spectrum disorder characterized by short stature, facial dysmorphism, osseous abnormalities involving the majority of the axial and appendicular skeleton resulting in impaired speech and masticatory problems that has material basis in heterozygous or hemizygous mutation in the FLNA gene on chromosome Xq28.
Identifier: DOID:0111788
Synonyms: Melnick Needles Osteodysplasty; MNS; Osteodysplasty of Melnick and Needles
Parent terms: is a X-linked monogenic disease; is a otopalatodigital syndrome spectrum disorder
